NRAS
Homo sapiens, Harmonizome dataset Pathway Commons Protein-Protein Interactions

neuroblastoma RAS viral (v-ras) oncogene homolog. This is an N-ras oncogene encoding a membrane protein that shuttles between the Golgi apparatus and the plasma membrane. This shuttling is regulated through palmitoylation and depalmitoylation by the ZDHHC9-GOLGA7 complex. The encoded protein, which has intrinsic GTPase activity, is activated by a guanine nucleotide-exchange factor and inactivated by a GTPase activating protein. Mutations in this gene have been associated with somatic rectal cancer, follicular thyroid cancer, autoimmune lymphoproliferative syndrome, Noonan syndrome, and juvenile myelomonocytic leukemia. [provided by RefSeq, Jun 2011] (NCBI Entrez Gene Database, 4893)

Link: http://www.ncbi.nlm.nih.gov/gene/4893
Set type: interacting protein
Association: protein-protein associations from low-throughput or high-throughput protein-protein interaction data
Measurement: association by data aggregation

Genes (917):
ABI1, ABI2, ABR, ACAP2, ACOT11, ACSF2, ACTN4, ACVR1, ACVR1B, ACVR1C, ACVR2A, ACVR2B, ACVRL1, ADAM10, ADAP1, ADRM1, AFDN, AGK, AHNAK, AIDA, AKT1, AKT1S1, AKT2, AKT3, AMHR2,
ANAPC7, ANGPT1, ANKFY1, ANKRD11, ANXA1, ANXA11, ANXA2, ANXA3, ANXA4, ANXA5, ANXA6, ANXA7, ANXA9, AP1G1, AP1M2, AP1S1, AP2A1, AP2A2, AP2B1, AP2M1, AP3B1, AP3D1, AP3M1, AP3S1, APC,
APPL2, ARAF, ARAP1, ARAP3, ARCN1, ARF1, ARF4, ARF6, ARFGEF1, ARFGEF2, ARFRP1, ARHGAP1, ARHGAP17, ARHGAP18, ARHGAP35, ARHGAP4, ARHGAP8, ARHGEF1, ARHGEF10L, ARHGEF2, ARHGEF26, ARHGEF4, ARL1, ARL15, ARL2,
ARL5A, ARL6IP1, ARL8A, ARL8B, ASAH1, ASPSCR1, ATG3, ATG5, ATG7, ATM, ATP6V0C, ATP6V0D1, ATP6V1A, ATP6V1B2, ATP6V1C1, ATP6V1C2, ATP6V1D, ATP6V1E1, ATP6V1G1, ATP6V1H, ATR, BAIAP2, BAZ1A, BAZ1B, BCAP29,
BCAP31, BCCIP, BCL2, BET1, BIN1, BLNK, BLOC1S1, BLOC1S2, BLOC1S4, BLOC1S5, BLOC1S6, BMP1, BMP10, BMP15, BMP2, BMP3, BMP4, BMP5, BMP6, BMP7, BMP8A, BMP8B, BMPR1A, BMPR1B, BMPR2,
BNIP1, BRAF, BRK1, BTC, BTK, CAB39, CACYBP, CADPS2, CALM1, CALR, CANX, CASK, CCDC50, CCND1, CD2AP, CDC23, CDC37, CDC42, CDC42BPB, CDC42BPG, CDC42SE2, CDC5L, CDIPT, CDK1, CDK11A,
CDK4, CDK5, CENPV, CFL1, CHD3, CHD4, CHEK1, CHMP1A, CHMP1B, CHMP2A, CHMP5, CHMP6, CHP1, CIB1, CISD2, CKAP5, CLASP2, CLCN7, CLN5, CLPB, CLTA, CLTC, CNN2, CNPY3, COG3,
COG4, COG5, COMMD3, COPB1, COPB2, COPE, COPG1, COPZ1, CPLX1, CPNE1, CPNE3, CSF2, CSF2RA, CSF2RB, CSNK1A1, CSNK1D, CSNK2A2, CTNNB1, CTNND1, CTSA, CUX1, CYFIP2, CYTH1, CYTH2, CYTH3,
DAB2IP, DCTN2, DCTN3, DGKK, DGKQ, DIAPH1, DIDO1, DNAJB1, DNM1L, DNM2, DNMBP, DOCK1, DOCK5, DOCK6, DOK1, DOK2, DOP1B, DST, DTNBP1, DUSP3, DYNC1H1, DYNC1I2, DYNC1LI1, DYNC1LI2, DYNLL1,
DYNLRB1, ECSIT, EEF1A1, EFNB1, EFNB2, EFNB3, EGF, EGFR, EHD1, EHD4, EIF2B1, EIF2B2, EIF2B3, EIF2B4, EIF2B5, EIF2D, ELAVL1, ELMO3, EPB41L2, EPB41L5, EPHA2, EPHB1, EPHB2, EPHB3, EPS8,
EPS8L2, EPS8L3, ERBB2, ERBB3, ERBB4, ERBIN, EREG, ERGIC1, ERGIC2, ERGIC3, ERLIN1, ERLIN2, EXOC1, EXOC2, EXOC3, EXOC4, EXOC5, EXOC6, EXOC7, EXOC8, EXPH5, FERMT1, FGD3, FGD4, FGF1,
FGF10, FGF16, FGF17, FGF18, FGF19, FGF2, FGF20, FGF22, FGF23, FGF3, FGF4, FGF5, FGF6, FGF7, FGF8, FGF9, FGFR1, FGFR2, FGFR3, FGFR4, FIG4, FLII, FLNB, FLOT1, FNBP1L,
FRMPD3, FRS2, FRS3, FYN, GAA, GAB1, GAB2, GAB3, GADD45GIP1, GALC, GAPVD1, GBA1, GBF1, GDF1, GDF10, GDF11, GDF15, GDF2, GDF3, GDF5, GDF6, GDF7, GDF9, GDI2, GDNF,
GIGYF2, GLYR1, GM2A, GNA11, GNAI1, GNAI2, GNAI3, GNAQ, GNAS, GNB1, GOLGA7, GOLIM4, GOLPH3, GOLPH3L, GOLT1B, GOPC, GOSR1, GOSR2, GPRC5A, GRAP, GRAP2, GRB10, GRB14, GRB2, GRIPAP1,
GRTP1, GSK3B, GSN, GTPBP1, HAUS1, HAUS3, HAX1, HBEGF, HCFC1, HGS, HIP1, HIP1R, HLA-B, HLA-C, HNF4A, HOOK1, HOOK2, HRAS, HSP90AA1, HSPA1B, HTT, IL2, IL2RA, IL2RB, IL2RG,
ILK, ILKAP, INHBA, INHBB, INHBC, INHBE, IPCEF1, IQGAP1, IQGAP2, IQGAP3, IRF9, IRS1, IRS2, IST1, ITK, ITPK1, JAK1, JAK2, JAK3, KHDRBS1, KIF11, KIF1A, KIF20B, KIF2A, KIF4A,
KIF5B, KIFC1, KIT, KITLG, KL, KLB, KLC1, KLC2, KLC4, KNTC1, LAMP1, LAMP2, LAMTOR3, LANCL1, LAT, LCK, LCP2, LEFTY1, LEFTY2, LEMD3, LGALS3, LGMN, LGR5, LIN7C, LMO7,
LRBA, LRCH4, LRP10, LSG1, LYN, MAD2L1, MAP1S, MAP2K1, MAP2K2, MAP2K3, MAP2K4, MAP3K1, MAP3K4, MAP3K7CL, MAPK1, MAPK13, MAPK14, MAPK3, MAPK7, MAPK8, MAPK8IP3, MAPKAPK2, MAPKAPK3, MAPRE1, MARK2,
MCM2, MDM2, MOB1B, MON2, MOSPD2, MSTN, MTOR, MVB12A, MVP, MYH9, MYO6, MYO7B, MYOF, NAAA, NAGLU, NAPA, NAPG, NCAM1, NCAPG, NCK1, NCK2, NCKAP1, NCSTN, NEDD1, NEK6,
NEK9, NEU1, NF1, NF2, NIBAN2, NKIRAS2, NODAL, NRBP1, NRG1, NRG2, NRG3, NRG4, NSF, NSMCE3, NTF3, NTRK3, NUDC, NUP50, OSBP, OSBPL10, OSBPL11, OSBPL3, OSBPL8, OXSR1, PACSIN2,
PCTP, PCYOX1, PDCD4, PDCD6, PDCD6IP, PDGFA, PDGFB, PDGFRA, PDGFRB, PDPK1, PDS5A, PDS5B, PDZD8, PGAM5, PHB1, PHB2, PHLDA2, PHLDA3, PICK1, PIK3C2A, PIK3C2B, PIK3C3, PIK3CA, PIK3CB, PIK3CD,
PIK3CG, PIK3R1, PIK3R4, PIK3R5, PIM1, PIN1, PITPNA, PITPNB, PITPNM1, PKN2, PLA2G4A, PLA2G4B, PLCB1, PLCB2, PLCB3, PLCB4, PLCE1, PLCG1, PLCG2, PLEC, PLEK2, PLEKHA1, PLEKHA2, PLEKHA5, PLEKHA7,
PLEKHF2, PLEKHG3, PLEKHH1, PLIN3, PLS1, PMF1, PPM1A, PPM1B, PPP1CA, PPP1CB, PPP1R7, PPP1R9B, PPP2CA, PPP2R1B, PPP2R2A, PPP4R3A, PPP5C, PPT1, PRAF2, PRKAA1, PRKAB1, PRKAG1, PRKAR2A, PRKCD, PRKDC,
PSAP, PSEN1, PTK2, PTK2B, PTP4A1, PTPN1, PTPN11, PTPN6, PTPN9, PTPRA, RAB10, RAB11B, RAB13, RAB14, RAB17, RAB18, RAB19, RAB1A, RAB1B, RAB20, RAB21, RAB23, RAB25, RAB2A, RAB33B,
RAB35, RAB3GAP1, RAB3GAP2, RAB43, RAB5A, RAB5B, RAB5C, RAB6A, RAB7A, RAB8A, RAB9A, RABAC1, RABEP1, RABL2A, RABL3, RABL6, RAC1, RAC2, RACGAP1, RACK1, RAF1, RALA, RALB, RALGDS, RAN,
RANBP1, RANBP17, RANGAP1, RAP1A, RAP1GDS1, RAP2B, RAPGEF4, RASA1, RASA2, RASA4, RASA4B, RASAL2, RASGRF1, RASGRF2, RASGRP1, RASGRP2, RASGRP3, RASGRP4, RASL11A, RASSF5, RB1, RBX1, REPS1, RGL1, RGL2,
RHEB, RHOA, RHOB, RHOC, RHOF, RHOG, RHOT1, RHOT2, RIC8A, RIF1, RIMS1, RIN1, RINT1, RMND1, RNASEH2B, ROCK1, RPS20, RPS6KA1, RPS6KA3, RPS6KA4, RPS6KA5, RRAS, RRAS2, RSF1, RSU1,
RTN3, RUFY1, SACM1L, SAR1A, SCAMP1, SCAMP2, SCAMP3, SCAMP4, SCARB2, SCFD1, SCFD2, SCP2, SCYL1, SDF4, SEC22B, SEC23A, SEC31A, SEC61A1, SEC61B, SEC61G, SEL1L, SELENBP1, SEPTIN10, SEPTIN11, SEPTIN14,
SEPTIN2, SEPTIN7, SEPTIN8, SEPTIN9, SFN, SFT2D2, SFT2D3, SGK1, SGK3, SH2D3A, SH3BP1, SH3GL2, SH3GLB1, SH3GLB2, SHB, SHC1, SHC2, SHC3, SHD, SHOC2, SIGMAR1, SKP1, SLC25A33, SLC30A9, SMAD2,
SMAD4, SMC1A, SMC2, SMC3, SMC4, SMURF2, SNAP23, SNAP29, SNAPIN, SNF8, SNPH, SNTB2, SNX1, SNX12, SNX13, SNX14, SNX15, SNX17, SNX2, SNX27, SNX3, SNX4, SNX5, SNX6, SNX7,
SNX8, SNX9, SOCS3, SOS1, SOS2, SPATS2, SPC25, SPECC1L, SPHK1, SPHK2, SPTA1, SPTAN1, SPTB, SPTBN1, SPTBN2, SPTBN4, SPTBN5, SRC, SRI, STAG1, STAM, STAMBPL1, STARD10, STARD5, STARD7,
STAT1, STAT2, STAT3, STAT4, STAT5A, STAT5B, STAT6, STEAP3, STK38, STK39, STOML2, STX12, STX16, STX17, STX18, STX3, STX4, STX5, STX7, STXBP2, STXBP3, SWAP70, SYK, SYNE2, SYNJ2BP,
TAGLN2, TAOK1, TAOK3, TAP1, TAP2, TBC1D1, TBC1D10B, TBC1D15, TBC1D17, TBC1D4, TBC1D9B, TEC, TEK, TELO2, TFRC, TGFB2, TGFB3, TGFBR1, TGFBR2, TGFBRAP1, TIAM1, TJP1, TJP2, TLL1, TLL2,
TLN1, TLN2, TM9SF1, TMED1, TMED10, TNFAIP8, TNK1, TOM1, TP53BP2, TPX2, TRAPPC3, TRAPPC4, TRAPPC5, TRIM24, TRIM28, TRPV1, TRRAP, TSC1, TSG101, TTC19, TTI1, TUBGCP2, TXLNA, TXLNG, UBC,
UCHL3, UHRF1, ULK3, UNC93B1, URGCP, USE1, USH1C, USO1, USP8, USP9X, VAC14, VAMP3, VAMP7, VAMP8, VAPA, VAPB, VASP, VAT1, VAV2, VIPAS39, VPS11, VPS16, VPS18, VPS25, VPS26A,
VPS28, VPS29, VPS33A, VPS33B, VPS35, VPS36, VPS37B, VPS39, VPS45, VPS4A, VPS4B, VPS51, VPS52, VRK1, VTA1, VTI1A, WASF1, WASF2, WASH2P, WASHC2A, WASHC4, WASHC5, WASL, WDFY1, WDFY3,
WLS, XPO4, XPO7, XPOT, YIF1A, YKT6, YWHAB, YWHAE, YWHAG, YWHAH, YWHAQ, YWHAZ, ZFPL1, ZFYVE1, ZW10, ZWILCH, ZWINT
